Relations of Homo sapiens BUD31 in curated interaction databases, through Pathway Commons

BUD31 interacts with ADCY7 (IntAct/BioGRID) [PMID 21988832]; AKIRIN2 (IntAct/BioGRID) [PMID 28514442]; APP (BioGRID) [PMID 21832049]; AQR (IntAct) [PMID 28502770]; ATP13A1 (IntAct/BioGRID) [PMID 28298427]; BCAS2 (IntAct/BioGRID) [PMID 28502770, 33961781]; BEND5 (IntAct/BioGRID) [PMID 25416956]; BMI1 (BioGRID) [PMID 24457600]; CASC3 (IntAct) [PMID 28502770]; CBX3 (BioGRID) [PMID 34079125]; CCDC12 (BioGRID) [PMID 26344197, 33961781]; CCT3 (IntAct/BioGRID) [PMID 28298427]; CDC40 (IntAct) [PMID 28502770]; CDC5L (IntAct/BioGRID) [PMID 28502770, 29395067]; CENPA (BioGRID) [PMID 34079125]; COIL (BioGRID) [PMID 34079125]; CRK (BioGRID) [PMID 35831314]; CRNKL1 (IntAct) [PMID 28502770]; CTNNBL1 (IntAct/BioGRID) [PMID 22365833]; CUL3 (BioGRID) [PMID 35563538]; CWC15 (IntAct) [PMID 28502770]; CWC22 (IntAct) [PMID 28502770]; DCUN1D4 (BioGRID) [PMID 26344197]; DHX8 (IntAct) [PMID 28502770]; EFTUD2 (IntAct/BioGRID) [PMID 28502770, 28515276].
BUD31 interacts with EIF4A3 (IntAct) [PMID 28502770]; ERGIC3 (IntAct/BioGRID) [PMID 28298427]; ESR2 (BioGRID) [PMID 29509190]; FHIP1B (IntAct) [PMID 34882091]; H2BC10 (BioGRID) [PMID 34079125]; H2BC4 (BioGRID) [PMID 34079125]; H2BC6 (BioGRID) [PMID 34079125]; H2BC7 (BioGRID) [PMID 34079125]; H2BC8 (BioGRID) [PMID 34079125]; H3-3A (BioGRID) [PMID 36089195]; H3-3B (BioGRID) [PMID 36089195]; H3C1 (IntAct/BioGRID) [PMID 29568061, 36089195]; H3C10 (IntAct/BioGRID) [PMID 29568061, 36089195]; H3C11 (IntAct/BioGRID) [PMID 29568061, 36089195]; H3C12 (IntAct/BioGRID) [PMID 29568061, 36089195]; H3C2 (IntAct/BioGRID) [PMID 29568061, 36089195]; H3C3 (IntAct/BioGRID) [PMID 29568061, 36089195]; H3C4 (IntAct/BioGRID) [PMID 29568061, 36089195]; H3C6 (IntAct/BioGRID) [PMID 29568061, 36089195]; H3C7 (IntAct/BioGRID) [PMID 29568061, 36089195]; H3C8 (IntAct/BioGRID) [PMID 29568061, 36089195]; H4C1 (BioGRID) [PMID 30804502]; H4C11 (BioGRID) [PMID 30804502]; H4C12 (BioGRID) [PMID 30804502]; H4C13 (BioGRID) [PMID 30804502].
BUD31 interacts with H4C14 (BioGRID) [PMID 30804502]; H4C15 (BioGRID) [PMID 30804502]; H4C16 (BioGRID) [PMID 30804502]; H4C2 (BioGRID) [PMID 30804502]; H4C3 (BioGRID) [PMID 30804502]; H4C4 (BioGRID) [PMID 30804502]; H4C5 (BioGRID) [PMID 30804502]; H4C6 (BioGRID) [PMID 30804502]; H4C8 (BioGRID) [PMID 30804502]; H4C9 (BioGRID) [PMID 30804502]; HLA-A (IntAct/BioGRID) [PMID 28298427]; HMGB1 (IntAct/BioGRID) [PMID 29721183]; HNF4A (BIND) [PMID 14988562]; HNRNPC (BioGRID) [PMID 33961781]; HNRNPCL2 (BioGRID) [PMID 33961781]; HOXA1 (IntAct/BioGRID) [PMID 32296183]; HTR5A (IntAct/BioGRID) [PMID 28298427]; ID1 (IntAct/BioGRID) [PMID 26496610]; ISY1 (BioGRID) [PMID 26344197]; JUN (IntAct) [PMID 25609649]; KIAA1143 (IntAct/BioGRID) [PMID 28514442, 33961781]; KLHL20 (BioGRID) [PMID 33961781]; KRTAP10-3 (BioGRID) [PMID 25416956]; KRTAP10-7 (IntAct/BioGRID) [PMID 25416956, 32296183]; LMNA (BioGRID) [PMID 34079125].
BUD31 interacts with LSM2 (BioGRID) [PMID 26344197]; MAGOHB (IntAct) [PMID 28502770]; MAPT (IntAct) [PMID 35063084]; MARCHF6 (IntAct/BioGRID) [PMID 28298427]; MEOX2 (BioGRID) [PMID 32296183]; MMP24 (IntAct/BioGRID) [PMID 28298427]; MYCN (BioGRID) [PMID 35013218]; NKAPD1 (IntAct/BioGRID) [PMID 28514442, 33961781]; NPC1 (IntAct/BioGRID) [PMID 28298427]; NR2C2 (BioGRID) [PMID 30463901]; NR3C1 (BioGRID) [PMID 31182584]; NUP50 (BioGRID) [PMID 34079125]; PABPC5 (BioGRID) [PMID 33961781]; PANX1 (IntAct/BioGRID) [PMID 28298427]; PCLAF (BioGRID) [PMID 21628590]; PICK1 (IntAct/BioGRID) [PMID 32296183]; PLEKHA4 (BioGRID) [PMID 31091453]; PLRG1 (IntAct) [PMID 28502770]; POLR1G (BioGRID) [PMID 34079125]; PPIE (IntAct/BioGRID) [PMID 26186194, 27684187, 28514442, 33961781]; PPIL1 (IntAct/BioGRID) [PMID 28502770, 33961781]; PRKN (BioGRID) [PMID 35256949]; PRKRIP1 (IntAct) [PMID 28502770]; PRPF19 (IntAct/BioGRID) [PMID 26344197, 28502770, 28514442, 33961781]; PRPF8 (IntAct/BioGRID) [PMID 28502770, 34079125].
BUD31 interacts with RAF1 (BioGRID) [PMID 36244648]; RBM22 (IntAct) [PMID 28502770]; RBM39 (BioGRID) [PMID 35271311]; RBM8A (IntAct) [PMID 28502770]; RCC2 (BioGRID) [PMID 26344197]; RELB (IntAct/BioGRID) [PMID 21988832]; RHOQ (BioGRID) [PMID 31871319]; RNASE1 (IntAct/BioGRID) [PMID 28514442, 33961781]; RNF208 (IntAct/BioGRID) [PMID 28298427]; RPL31 (BioGRID) [PMID 34079125]; RPS24 (BioGRID) [PMID 34079125]; RPS7 (BioGRID) [PMID 22939629]; RRBP1 (BioGRID) [PMID 26344197]; SCAF1 (IntAct/BioGRID) [PMID 28298427]; SEPTIN7 (BioGRID) [PMID 22939629]; SF1 (BioGRID) [PMID 34133714]; SF3A2 (BioGRID) [PMID 26344197]; SGF29 (BioGRID) [PMID 26344197]; SLC16A11 (IntAct) [PMID 28666119]; SLU7 (IntAct) [PMID 28502770]; SNIP1 (IntAct/BioGRID) [PMID 26186194, 28514442, 33961781]; SNRNP200 (IntAct) [PMID 28502770]; SNRNP40 (IntAct) [PMID 28502770]; SNRPA (BioGRID) [PMID 35271311]; SNRPA1 (IntAct/BioGRID) [PMID 26186194, 28502770, 28514442].
BUD31 interacts with SNRPB (IntAct) [PMID 28502770]; SNRPB2 (IntAct) [PMID 28502770]; SNRPD1 (IntAct) [PMID 28502770]; SNRPD2 (IntAct) [PMID 28502770]; SNRPD3 (IntAct) [PMID 28502770]; SNRPE (IntAct) [PMID 28502770]; SNRPF (IntAct) [PMID 28502770]; SNRPG (IntAct) [PMID 28502770]; SNRPN (IntAct/BioGRID) [PMID 28514442, 33961781]; SNW1 (IntAct/BioGRID) [PMID 26344197, 28502770]; SON (BioGRID) [PMID 22939629]; SRRM2 (IntAct) [PMID 28502770]; SRSF3 (BioGRID) [PMID 22939629, 33961781]; SRSF7 (BioGRID) [PMID 22939629]; SYF2 (IntAct/BioGRID) [PMID 28502770, 28514442, 33961781]; TMEM94 (IntAct/BioGRID) [PMID 28298427]; TOP1 (BioGRID) [PMID 35271311]; TPBG (BioGRID) [PMID 22939629]; TPR (BioGRID) [PMID 22939629]; TRA2A (BioGRID) [PMID 22939629]; TRIM55 (BioGRID) [PMID 22939629]; TRIM67 (BioGRID) [PMID 36215168]; TSPAN7 (IntAct/BioGRID) [PMID 28298427]; TSSC4 (IntAct/BioGRID) [PMID 26186194, 28514442]; USB1 (IntAct/BioGRID) [PMID 26186194, 28514442].
BUD31 interacts with UTP14A (BioGRID) [PMID 22939629]; VIRMA (BioGRID) [PMID 29507755]; VTN (BioGRID) [PMID 22939629]; WDR5 (BioGRID) [PMID 33022573]; WDR83 (IntAct/BioGRID) [PMID 26186194, 28514442, 33961781]; XAB2 (IntAct) [PMID 28502770]; ZC3H18 (BioGRID) [PMID 22939629]; ZNF326 (BioGRID) [PMID 22939629]; ZNF330 (BioGRID) [PMID 34079125]; ZRANB1 (BioGRID) [PMID 35944360].
BUD31 is in a complex with ACIN1 (CORUM) [PMID 12226669]; ALYREF (CORUM) [PMID 12226669]; AQR (CORUM) [PMID 12226669]; BCAS2 (CORUM) [PMID 12226669]; BUD13 (CORUM) [PMID 12226669]; CACTIN (CORUM) [PMID 12226669]; CD2BP2 (CORUM) [PMID 12226669]; CDC40 (CORUM) [PMID 12226669]; CDC5L (CORUM) [PMID 12226669]; CDK12 (CORUM) [PMID 12226669]; CFAP20 (CORUM) [PMID 12226669]; CIRBP (CORUM) [PMID 12226669]; CPSF6 (CORUM) [PMID 12226669]; CRNKL1 (CORUM) [PMID 12226669]; CTNNBL1 (CORUM) [PMID 12226669]; CWC15 (CORUM) [PMID 12226669]; CWC22 (CORUM) [PMID 12226669]; DDX17 (CORUM) [PMID 12226669]; DDX23 (CORUM) [PMID 12226669]; DDX39B (CORUM) [PMID 12226669]; DDX3X (CORUM) [PMID 12226669]; DDX41 (CORUM) [PMID 12226669]; DDX46 (CORUM) [PMID 12226669]; DDX5 (CORUM) [PMID 12226669]; DHX15 (CORUM) [PMID 12226669].
BUD31 is in a complex with DHX16 (CORUM) [PMID 12226669]; DHX38 (CORUM) [PMID 12226669]; DHX8 (CORUM) [PMID 12226669]; DHX9 (CORUM) [PMID 12226669]; DNAJC8 (CORUM) [PMID 12226669]; EFTUD2 (CORUM) [PMID 12226669]; EIF4A3 (CORUM) [PMID 12226669]; ESS2 (CORUM) [PMID 12226669]; HTATSF1 (CORUM) [PMID 12226669]; IGF2BP3 (CORUM) [PMID 12226669]; IK (CORUM) [PMID 12226669]; ISY1 (CORUM) [PMID 12226669]; LSM2 (CORUM) [PMID 12226669]; LSM3 (CORUM) [PMID 12226669]; LSM4 (CORUM) [PMID 12226669]; LSM6 (CORUM) [PMID 12226669]; LSM7 (CORUM) [PMID 12226669]; LUC7L3 (CORUM) [PMID 12226669]; MAGOH (CORUM) [PMID 12226669]; MFAP1 (CORUM) [PMID 12226669]; MOV10 (CORUM) [PMID 12226669]; MTREX (CORUM) [PMID 12226669]; NCBP1 (CORUM) [PMID 12226669]; NCBP2 (CORUM) [PMID 12226669]; NUDT21 (CORUM) [PMID 12226669].
BUD31 is in a complex with PABPC1 (CORUM) [PMID 12226669]; PAXBP1 (CORUM) [PMID 12226669]; PLRG1 (CORUM) [PMID 12226669]; PPIE (CORUM) [PMID 12226669]; PPIH (CORUM) [PMID 12226669]; PPIL1 (CORUM) [PMID 12226669]; PPIL2 (CORUM) [PMID 12226669]; PPIL3 (CORUM) [PMID 12226669]; PPM1G (CORUM) [PMID 12226669]; PPWD1 (CORUM) [PMID 12226669]; PRP4K (CORUM) [PMID 12226669]; PRPF18 (CORUM) [PMID 12226669]; PRPF19 (CORUM) [PMID 12226669]; PRPF3 (CORUM) [PMID 12226669]; PRPF31 (CORUM) [PMID 12226669]; PRPF4 (CORUM) [PMID 12226669]; PRPF40A (CORUM) [PMID 12226669]; PRPF6 (CORUM) [PMID 12226669]; PRPF8 (CORUM) [PMID 12226669]; PUF60 (CORUM) [PMID 12226669]; RBM15 (CORUM) [PMID 12226669]; RBM17 (CORUM) [PMID 12226669]; RBM22 (CORUM) [PMID 12226669]; RBM25 (CORUM) [PMID 12226669]; RBM39 (CORUM) [PMID 12226669].
BUD31 is in a complex with RBM8A (CORUM) [PMID 12226669]; RNPS1 (CORUM) [PMID 12226669]; SART1 (CORUM) [PMID 12226669]; SF1 (CORUM) [PMID 12226669]; SF3A1 (CORUM) [PMID 12226669]; SF3A2 (CORUM) [PMID 12226669]; SF3A3 (CORUM) [PMID 12226669]; SF3B1 (CORUM) [PMID 12226669]; SF3B2 (CORUM) [PMID 12226669]; SF3B3 (CORUM) [PMID 12226669]; SF3B4 (CORUM) [PMID 12226669]; SF3B6 (CORUM) [PMID 12226669]; SLU7 (CORUM) [PMID 12226669]; SMNDC1 (CORUM) [PMID 12226669]; SMU1 (CORUM) [PMID 12226669]; SNRNP200 (CORUM) [PMID 12226669]; SNRNP27 (CORUM) [PMID 12226669]; SNRNP40 (CORUM) [PMID 12226669]; SNRNP70 (CORUM) [PMID 12226669]; SNRPA (CORUM) [PMID 12226669]; SNRPA1 (CORUM) [PMID 12226669]; SNRPB (CORUM) [PMID 12226669]; SNRPB2 (CORUM) [PMID 12226669]; SNRPC (CORUM) [PMID 12226669]; SNRPD1 (CORUM) [PMID 12226669].
BUD31 is in a complex with SNRPD2 (CORUM) [PMID 12226669]; SNRPD3 (CORUM) [PMID 12226669]; SNRPE (CORUM) [PMID 12226669]; SNRPF (CORUM) [PMID 12226669]; SNRPG (CORUM) [PMID 12226669]; SNU13 (CORUM) [PMID 12226669]; SNW1 (CORUM) [PMID 12226669]; SPEN (CORUM) [PMID 12226669]; SRRM1 (CORUM) [PMID 12226669]; SRRM2 (CORUM) [PMID 12226669]; SRRT (CORUM) [PMID 12226669]; SRSF1 (CORUM) [PMID 12226669]; SRSF11 (CORUM) [PMID 12226669]; SRSF2 (CORUM) [PMID 12226669]; SRSF3 (CORUM) [PMID 12226669]; SRSF4 (CORUM) [PMID 12226669]; SRSF5 (CORUM) [PMID 12226669]; SRSF6 (CORUM) [PMID 12226669]; SRSF7 (CORUM) [PMID 12226669]; SRSF9 (CORUM) [PMID 12226669]; SYF2 (CORUM) [PMID 12226669]; TCERG1 (CORUM) [PMID 12226669]; TFIP11 (CORUM) [PMID 12226669]; THOC1 (CORUM) [PMID 12226669]; THOC2 (CORUM) [PMID 12226669].
BUD31 is in a complex with THOC3 (CORUM) [PMID 12226669]; THOC5 (CORUM) [PMID 12226669]; THOC6 (CORUM) [PMID 12226669]; THOC7 (CORUM) [PMID 12226669]; TRA2B (CORUM) [PMID 12226669]; TRIR (CORUM) [PMID 12226669]; TXNL4A (CORUM) [PMID 12226669]; U2AF1 (CORUM) [PMID 12226669]; U2AF2 (CORUM) [PMID 12226669]; U2SURP (CORUM) [PMID 12226669]; USP39 (CORUM) [PMID 12226669]; VIRMA (CORUM) [PMID 12226669]; WBP11 (CORUM) [PMID 12226669]; WTAP (CORUM) [PMID 12226669]; XAB2 (CORUM) [PMID 12226669]; ZNF207 (CORUM) [PMID 12226669].